Organism: Dictyostelium discoideum
Source: Gene Ontology annotations
Aspect: molecular function
Evidence codes: IBA biological aspect of ancestor; IDA direct assay; IEA electronic annotation; IMP mutant phenotype; ISS sequence or structural similarity

Genes annotated directly (10):
- crop (Luc7 family protein): enables, IEA; ISS; IBA
- dcp2 (mRNA-decapping enzyme 2): enables, ISS
- DDB_G0269284 (hypothetical protein): enables, IDA PMID:27997579
- DDB_G0269370 (NUDIX hydrolase family protein): enables, IEA; ISS
- DDB_G0284167 (RNA recognition motif-containing protein RRM): enables, IDA PMID:41332277
- DDB_G0289987 (hypothetical protein): enables, IDA PMID:29118357; IBA
- DDB_G0290307 (ELAVL1-like protein): enables, IBA; IEA
- DDB_G0291486 (RNA recognition motif-containing protein RRM): enables, IBA; IEA
- pufA (RNA binding protein): enables, IMP PMID:10375515
- sf3b1 (HEAT repeat-containing protein): enables, IEA; ISS; IBA

Genes annotated directly: enables, IBA (85):
- DDB_G0284321 (RNA recognition motif-containing protein RRM)
- DDB_G0269986 (hypothetical protein)
- DDB_G0279557 (hypothetical protein)
- DDB_G0282783 (hypothetical protein)
- DDB_G0283529 (hypothetical protein)
- DDB_G0292010 (hypothetical protein)
- DDB_G0268988 (RNA recognition motif-containing protein RRM)
- DDB_G0285363 (hypothetical protein)
- DDB_G0274959 (hypothetical protein)
- DDB_G0293924 (hypothetical protein)
- uap56 (ATP-dependent RNA helicase)
- cotA (spore coat protein sp96)
- ddx20 (DEAD/DEAH box helicase)
- ddx6 (DEAD/DEAH box helicase)
- rpl13a (S60 ribosomal protein L13a)
- DDB_G0292240 (hypothetical protein)
- rpl24 (S60 ribosomal protein L24)
- DDB_G0276713 (hypothetical protein)
- rps26 (40S ribosomal protein S26)
- DDB_G0277239 (hypothetical protein)
- DDB_G0281925 (DEAD/DEAH box helicase)
- sf1 (CCHC-type zinc finger-containing protein)
- DDB_G0285403 (RNA recognition motif-containing protein RRM)
- DDB_G0293328 (hypothetical protein)
- DDB_G0279209 (hypothetical protein)
- DDB_G0292698 (RNA recognition motif-containing protein RRM)
- DDB_G0278105 (RNA recognition motif-containing protein RRM)
- ncbp1 (initiation factor eIF-4 gamma middle domain-containing protein)
- DDB_G0289097 (hypothetical protein)
- DDB_G0278895 (hypothetical protein)
- DDB_G0289737 (hypothetical protein)
- DDB_G0267596 (hypothetical protein)
- DDB_G0276089 (hypothetical protein)
- DDB_G0275509 (hypothetical protein)
- thoc2 (hypothetical protein)
- ddx17 (DEAD/DEAH box helicase)
- mrps7
- eIF4g (eukaryotic translation initiation factor 4 gamma)
- utp20 (DRIM domain-containing protein)
- DDB_G0278825 (hypothetical protein)
- lsm8 (LSM domain-containing protein)
- rpl35 (S60 ribosomal protein L35)
- arpG (actin related protein 8)
- comB (Rab GTPase domain-containing protein)
- DDB_G0270634 (RNA recognition motif-containing protein RRM)
- DDB_G0287243 (hypothetical protein)
- eIF2s2 (eIF-3 beta)
- mrd1 (RNA recognition motif-containing protein RRM)
- tifA (DEAD/DEAH box helicase domain-containing protein)
- snrp70 (U1 small nuclear ribonucleoprotein 70 kDa protein)
- DDB_G0286331 (hypothetical protein)
- DDB_G0292914 (DEAD-box RNA helicase)
- DDB_G0291059 (ankyrin repeat-containing protein)
- cluA (150 kDa protein)
- DDB_G0293882 (hypothetical protein)
- DDB_G0278273 (hypothetical protein)
- DDB_G0281763 (La ribonucleoprotein)
- DDB_G0281279 (hypothetical protein)
- helB2 (DEAD/DEAH box helicase)
- DDB_G0277957 (RNA recognition motif-containing protein RRM)
- rps5 (40S ribosomal protein S5)
- DDB_G0275365 (hypothetical protein)
- DDB_G0276091 (hypothetical protein)
- DDB_G0272206 (hypothetical protein)
- cstf3 (cleavage stimulation factor subunit 3)
- DDB_G0288031 (leucine-rich repeat-containing protein)
- cstf2 (RNA recognition motif-containing protein RRM)
- lsm1 (LSM domain-containing protein)
- atxn2 (hypothetical protein)
- ddx41 (DEAD box protein abstrakt)
- helC (DEAD-box RNA helicase)
- DDB_G0278143 (hypothetical protein)
- DDB_G0288551 (PUF domain-containing protein)
- DDB_G0274407 (hypothetical protein)
- tra2 (RNA recognition motif-containing protein RRM)
- DDB_G0293064 (hypothetical protein)
- ddx5 (DEAD/DEAH box helicase)
- DDB_G0277685 (hypothetical protein)
- ddx3 (DEAD/DEAH box helicase)
- DDB_G0277065 (hypothetical protein)
- DDB_G0268236 (hypothetical protein)
- DDB_G0269286 (hypothetical protein)
- DDB_G0287315 (hypothetical protein)
- DDB_G0285361 (RNA recognition motif-containing protein RRM)
- spt5 (transcription initiation factor Spt5)

Genes annotated directly: enables, IEA; IBA (7):
- DDB_G0269460 (hypothetical protein)
- DDB_G0277383 (hypothetical protein)
- DDB_G0285973 (hypothetical protein)
- DDB_G0291386 (RNA recognition motif RNP-1 domain-containing protein)
- pcf11 (ENTH domain-containing protein)
- rbm8A (RNA recognition motif-containing protein RRM)
- slbp (histone RNA hairpin-binding protein)

Genes annotated directly: enables, IEA (5):
DDB_G0274523 DDB_G0280655 eIF1 snrpC ssbA

Further genes annotated to more specific terms (18):
- aco1 (aconitate hydratase)
- auh (enoyl-CoA hydratase/isomerase domain-containing protein)
- cpsf1 (CPSF domain-containing protein)
- cpsf3 (DNA repair metallo-beta-lactamase domain-containing protein)
- DDB_G0271100 (hypothetical protein)
- DDB_G0271884 (alcohol dehydrogenase)
- DDB_G0275971 (hypothetical protein)
- DDB_G0279323 (hypothetical protein)
- DDB_G0280251 (hypothetical protein)
- DDB_G0289461 (endonuclease/exonuclease/phosphatase domain-containing protein)
- DDB_G0289941 (hypothetical protein)
- DDB_G0292472 (hypothetical protein)
- DDB_G0292692 (hypothetical protein)
- eif3d (eIF-3 zeta)
- erf1 (eukaryotic petide chain release factor subunit 1)
- gemin5 (component of gems 5)
- pabpc1A (RNA recognition motif-containing protein RRM)
- pabpc1B (RNA recognition motif-containing protein RRM)

GO term: mRNA binding
Binding to messenger RNA (mRNA), an intermediate molecule between DNA and protein. mRNA includes UTR and coding sequences, but does not contain introns.
Identifier: GO:0003729
Parent terms: is a RNA binding
Child terms with annotated genes: mRNA 3'-UTR binding (17); iron-responsive element binding (1); selenocysteine insertion sequence binding (1); mRNA cap binding (1); sequence-specific mRNA binding (1)
